Organism: Homo sapiens
Source: DSigDB
Evidence: text mining of abstracts

Genes named with it (3):
- HLP (hyperkeratosis lenticularis perstans): PMID 24732405, 24627099, 21220434, 21883349, 23179081, 23162091
- IGF2 (insulin like growth factor 2): PMID 21386792, 22461853, 23507702, 24081734, 23417626
- POMC (proopiomelanocortin): PMID 21325767, 22815335, 22143625, 24146187, 22127493, 23814013

Compound: mitotane
